Organism: Mus musculus
Source: Gene Ontology annotations
Aspect: molecular function
Evidence codes: IEA electronic annotation

Genes annotated directly (2):
- Ugt3a1 (UDP glycosyltransferases 3 family, polypeptide A1): enables, IEA
- Ugt3a2 (UDP glycosyltransferases 3 family, polypeptide A2): enables, IEA

GO term: isoflavone 7-O-glucosyltransferase activity
Catalysis of the reaction: UDP-glucose + isoflavone = UDP + isoflavone 7-O-beta-D-glucoside.
Identifier: GO:0050004
Parent terms: is a UDP-glucosyltransferase activity
